# MNT (MAX network transcriptional repressor)

Organism: Homo sapiens
Source: ChEA3 tissue library, upper GI
Content: genes co-expressed with the factor in samples of this tissue

Co-expressed genes (300):
H3-7, C20orf204, CTC-281F24.5, ACKR5, IGHG4, WASHC2FP, ZNF710, ALX3, GDF7, HS6ST1P1, OGFRL1, CH17-385C13.2, AGO2, CEMIP, ADGRE1, TRIM25, H2BC17, C22orf23, CSNK1G1, SACK1F, NOP53, ARAP1, RP11-475I24.9, SLX1B, GAN,
ZNF337, NPM1P14, GFOD1, SHC3, CBR3, TPSB2, H3C15, H3C14, HAPSTR1, RP11-1223D19.2, SETP5, IQANK1, WDR81, TBC1D14, ZNF778, BP-2189O9.2, CDH16, CSPG4P10, SLC45A4, SPECC1L-ADORA2A, RP1-317E23.6, IRAK3, MSNP1, SMURF2, MALL,
CAMTA2, HCAR2, UCK2, NCR3LG1, KLF13, CDK3, UST, MUC22, BRI3BP, LGALS9, EIF4BP6, ALDH3B2, H2BC12L, RP11-123K3.4, PPP1R9B, KRT18P34, RP11-384K6.6, MT1X, CUL9, P2RY2, ZFAT, RP11-407P15.1, RASA4DP, RP11-561C5.4, NEURL4,
HLA-G, ZNF57, CICP14, CCDC196, SPATA31H1, NDRG2, PDXK, RP11-505K9.4, TPSD1, PCED1B, RPL21, RYR1, ING5, DNAJC5, MYBPC3, AC243587.1, HMGN2P5, HMGN1P36, CLCP2, PPP1R2, RP11-50E11.2, H2BC13, ABCF2P1, CH17-39B16.2, AC009506.2,
GS1-124K5.10, ZNF705A, CHFR, SPPL2B, XXBAC-BPG111L9.8, AC018755.18, DOCK11P1, ITPRIPL2, CENPCP1, RP11-250H24.2, AC003682.17, FUNDC2P2, CYP4F29P, RP1-37E16.12, CLSTN2, GS1-114I9.3, HOXB1, RP11-343C2.9, RP11-1166P10.8, DUX4L26, RP11-611O2.3, MTND5P2, TTC36, ADAD2, CLCA3P,
H2BP2, PTGES3P1, HCG22, FAM25BP, LGALS9B, CALML3, DENND10P1, GLTPD2, MRPL35P3, CTD-2313N18.7, RP4-631H13.6, FMO2, CSPG4P11, SPDYE15, AC027682.1, HSFY2, UBE2D3P2, IGHGP, RP11-106M3.2, RP4-614O4.11, RP11-274B21.13, FAM238A, BMS1P3, ANTXRL, AC096579.13,
MAL2, WBP1, WHR1B, SNX18P26, AC003958.1, KRT41P, CLDN34, CYP4F25P, AC131097.4, CEACAM20, RP11-295P9.13, UGT2B4, TRGV5, PCBP2P1, RP11-58C22.1, RP11-236F9.2, AQP2, HPD, AGAP13P, DPPA2P4, PPP1R2P1, GPR79P, RP11-231I13.2, CTD-2285G11.1, ACOT6,
RP11-23J9.6, RP11-84A14.6, XXBAC-BPG181B23.6, RP11-141C7.5, AL450992.6, RP11-369J21.13, RP11-885B4.2, RP11-403I13.9, HHATL, MT1DP, NBPF5P, PDZK1P1, ANTXRLP1, AP005242.1, NUP210P3, RP11-702H23.2, RP11-15B24.3, OR7E28P, ZNF705EP, OR8T1P, PKD1L3, RP11-69H7.2, TRBV27, CH17-478G19.2, SIGLEC22P,
CYP4A26P, SAA4, AC007272.3, RP11-392E22.5, GCSHP3, OR5BK1P, CTD-2547E10.6, CYP2G1P, GRIFIN, DUXAP8, IMPA1P1, RP3-465N24.5, RBMY2CP, RBMY2DP, C3orf80, RP3-511B24.5, XXBAC-BPG32J3.20, RPL23AP1, C5orf67, MED28P7, MAGEB17, TSSK2, SPDYE18, SAA2-SAA4, PARP4P3,
RP11-1036E20.7, AC018804.6, AC114737.3, LDC1P, PGBD4P3, RP11-96A1.4, TRGV2, IFITM4P, PRSS51, OOSP1, ITGAM, KRTAP5-2, C3orf85, RP11-403P17.5, RP11-73B2.6, TUBA3D, FDPSP7, TRGV3, UBE2L4, AC007389.1, CDRT15, AF001550.9, OR1H1P, RP11-690I21.3, IGKJ2,
RP11-508N22.9, AC010642.2, RP11-645C24.4, IGKJ1, RP11-1221G12.2, TSSK1B, RBMY2BP, RP11-403I13.4, RP11-402G3.3, SFTA3, TRGV1, TTN, RP11-55J15.2, TUBA3E, BP-2171C21.2, TPBGL, RP11-303G3.6, REG3G, KLHL11, RP11-157L3.6, RP11-100G15.12, KRT18P7, UNC119B, RPL29P23, ANKRD20A17P,
RNF2P1, RP11-402G3.5, AC144568.4, DDIT4L, RP11-495P10.10, RP11-262H14.11, CTD-2575K13.6, RP11-192N10.2, NBPF7P, RP11-193F5.4, CATSPERZ, BMS1P21, RP11-132M7.2, ANKRD62P1, ZBTB32, MYBPC1, RP11-404P21.9, IGKV1D-33, OR6E1P, IGHE, TMSB4XP6, AC010547.9, POLDIP2, UBE2Q2P11, OR52V1P
